Organism: Homo sapiens
Source: Harmonizome dataset Pathway Commons Protein-Protein Interactions
Set type: interacting protein
Association: protein-protein associations from low-throughput or high-throughput protein-protein interaction data
Measurement: association by data aggregation

Genes (903):
AAK1, AAMP, ABL1, ABL2, ACADM, ACAT1, ACOX1, ACOX3, ACTA2, ACTB, ACTBL2, ACTN1, ACTN4, ACVR1, ACVR1B, ACVR2B, ADAM28, ADCK1, ADK, AFF4, AGL, AGO1, AGO2, AHCY, AHNAK,
AHSA1, AIFM1, AKAP9, AKT2, ALB, ALDH1B1, ALDH2, ALDH3A2, ALDH9A1, ALDOA, ALDOC, ALPK3, ALYREF, AMPD1, ANAPC1, ANAPC5, ANAPC7, ANK2, ANKFY1, ANKZF1, ANP32A, ANXA1, ANXA2, ANXA4, ANXA7,
AP2A1, AP2B1, AP2M1, APOBEC3B, ARAF, ARF1, ARG1, ARRB2, ATAD3B, ATF2, ATG16L1, ATG3, ATG4B, ATG7, ATP5F1A, ATP5F1B, ATP5F1C, ATP5MG, ATP5PO, ATP6V1G2, AURKA, AURKB, AZGP1, AZI2, BAG4,
BCKDHA, BCL2L2-PABPN1, BCR, BICD2, BLK, BMP2K, BMPR1A, BRAF, BRD3, BRD4, BRIX1, BTK, BUB3, C18orf32, C1QBP, C2CD5, CAD, CALML5, CALR, CAMK2B, CAMK2D, CAMK2G, CAMKK2, CANX, CAPZB,
CARM1, CAT, CBLL1, CBR3, CCNH, CCT2, CCT3, CCT4, CCT6A, CCT7, CCT8, CD28, CD79A, CD79B, CDC5L, CDK1, CDK12, CDK13, CDK2, CDK4, CDK5, CDK7, CDK9, CDSN, CFL1,
CHTOP, CIRBP, CKAP4, CKB, CLIC1, CLK1, CLTC, CLTCL1, COQ8A, CORO1C, COXFA4, CPAP, CPSF6, CRK, CRKL, CSK, CSNK1A1, CSNK1D, CSNK1E, CSNK1G3, CSNK2A1, CSNK2A2, CSNK2B, CSTA, CSTB,
CTPS1, CTSA, CTSD, CUL3, CUL9, CYP2C8, CYP4Z2P, DAP3, DAZAP1, DCD, DCK, DCTPP1, DDB1, DDOST, DDR1, DDX1, DDX17, DDX21, DDX24, DDX3X, DDX41, DDX5, DGAT2L7P, DHX15, DHX30,
DHX36, DHX9, DIAPH1, DLAT, DLD, DLST, DNAJA1, DNAJA2, DNAJB1, DNAJC10, DOK2, DOK7, DPF2, DSC2, DSG1, DSG4, DSP, DUSP1, DUT, DYNC1H1, DYNC1LI1, DYRK1A, EBNA1BP2, ECH1, EEF1A1,
EEF1A2, EEF1B2, EEF1D, EEF1G, EEF2, EFNA1, EFTUD2, EIF2AK1, EIF2AK2, EIF2AK4, EIF3A, EIF3C, EIF3D, EIF3E, EIF3H, EIF3J, EIF3K, EIF3L, EIF4A1, EIF5A, EIF5A2, ELAVL1, ENO1, ENO2, EPDR1,
EPHA2, EPHB1, EPHB2, EPHB4, EPPK1, EPRS1, ERBB2, ESR1, EWSR1, EXOSC3, EXOSC9, EZR, F7, FAM91A1, FASN, FAU, FCGR2B, FER, FES, FGFR1, FGR, FLCN, FLG, FLG2, FLNA,
FLNB, FLNC, FNIP1, FOXK1, FOXK2, FRYL, FTO, FTSJ3, FUS, FYCO1, FYN, G3BP1, G3BP2, GAB1, GAB2, GABARAP, GABARAPL1, GABARAPL2, GAK, GAPDH, GAPVD1, GARS1, GART, GFAP, GFPT1,
GGH, GLO1, GM2A, GMPS, GNB1, GNG2, GOLGA1, GPC6, GPI, GRAMD1A, GRAP2, GRB10, GRB2, GRWD1, GSK3A, GSK3B, GSN, GSTP1, GTF2I, GTF3C3, GTPBP4, GUCY2F, GYG1, GYS1, H1-10,
H1-2, H2AC4, H2BC13, H2BC21, H4C6, HACD3, HADHA, HADHB, HCK, HERC2, HIPK1, HNRNPA0, HNRNPA1, HNRNPA2B1, HNRNPA3, HNRNPAB, HNRNPC, HNRNPCL1, HNRNPD, HNRNPDL, HNRNPF, HNRNPH1, HNRNPH2, HNRNPH3, HNRNPK,
HNRNPL, HNRNPM, HNRNPR, HNRNPU, HNRNPUL1, HPRT1, HRAS, HRNR, HSD17B10, HSD17B4, HSP90AA1, HSP90AA2P, HSP90AB1, HSP90AB2P, HSP90B1, HSPA1B, HSPA1L, HSPA4, HSPA4L, HSPA5, HSPA6, HSPA7, HSPA8, HSPA9, HSPB1,
HSPD1, HSPE1, HSPH1, HUWE1, HYOU1, IARS1, IFT122, IGF2BP1, IGF2BP3, IGHG2, IGHM, IGKV1-5, IKBKB, IL2, IL2RA, IL2RB, IL2RG, ILF2, ILF3, IMPDH2, INPP5D, INPPL1, INS, INSR, IPO5,
IQSEC1, IRGQ, ITGB1, ITGB2, ITGB3, ITGB5, ITGB7, ITK, JAK1, JAK2, JAK3, JUP, KARS1, KBTBD6, KCNH2, KEAP1, KHSRP, KIT, KITLG, KLHL12, KRAS, KRT1, KRT10, KRT13, KRT14,
KRT16, KRT17, KRT2, KRT24, KRT3, KRT31, KRT33B, KRT35, KRT4, KRT5, KRT6A, KRT6B, KRT6C, KRT71, KRT75, KRT76, KRT77, KRT78, KRT80, KRT82, KRT85, KRT9, KYAT3, LANCL1, LARP1,
LAT, LCK, LCP2, LDHA, LETM2, LGALS3BP, LGALS7B, LGMN, LIMD1, LIMK1, LIMK2, LIN7A, LMNA, LRRC15, LRRC47, LSM14A, LSM2, LUC7L2, LYAR, LYN, MAP1A, MAP1B, MAP1LC3B, MAP1S, MAP2K2,
MAP3K11, MAP3K2, MAP3K3, MAP3K4, MAP4K2, MAP4K4, MAP4K5, MAPK1, MAPK14, MAPK3, MAPK6, MAPK8, MAPK9, MARK1, MARK2, MARK3, MARK4, MARS1, MATR3, MCCC2, MCM3, MCM4, MCM5, MDH2, MELK,
MIF, MLLT1, MMP2, MNAT1, MOV10, MPP2, MTHFD1, MTPN, MYBBP1A, MYH9, MYL6, NACA, NAP1L1, NAP1L4, NBR1, NCBP1, NCK1, NCK2, NCOA7, NEDD4, NEK11, NEK9, NFKB1, NHERF1, NHERF2,
NIF3L1, NIPSNAP1, NIPSNAP2, NLK, NME1, NOC3L, NOM1, NOP2, NPM1, NQO2, NRAS, NSMAF, NTRK1, NUCLEOLIN, NUDT1, NUDT21, NUP210, NUP214, NUP88, NXF1, OSBPL3, P4HB, PABPC1, PABPC4, PABPN1,
PACS1, PAICS, PAIP2, PAK4, PCBD1, PCBP1, PCBP2, PCMT1, PCNA, PDCD6, PDE4A, PDGFB, PDGFRB, PDHA1, PDHB, PDIA3, PDIA6, PDPK1, PDXK, PEBP1, PEF1, PELP1, PFN1, PFN2, PGAM2,
PGK1, PHB1, PHB2, PHGDH, PIK3CA, PIK3CB, PIK3CG, PIK3R1, PIK3R6, PIP, PIP4K2C, PKM, PKMYT1, PKN1, PKN3, PKP1, PLCG1, PLEC, PLK4, PLOD1, PLOD3, PLRG1, PLS3, POF1B, POLE,
POLE3, POLR2A, POLR2E, PPIA, PPP1CC, PPP2CA, PPP2R1A, PPP2R2B, PPP3CB, PRDX1, PRDX2, PRDX3, PRDX4, PRDX6, PRKAA1, PRKAB1, PRKAB2, PRKCA, PRKCB, PRKCD, PRKCI, PRKCQ, PRKD2, PRKDC, PRMT1,
PRMT5, PRPF19, PRPF38B, PRPF39, PRPF6, PRPF8, PRPH, PRRC2C, PSMA6, PSMB1, PSMB2, PSMB5, PSMC3, PSPC1, PTBP1, PTEN, PTK2, PTK2B, PTK6, PTPN1, PTPN11, PTPN18, PTPN6, PTPRH, PUF60,
PURA, PWP1, PYGL, QPCT, RAB11FIP5, RAB15, RAB1A, RAB33B, RAB39A, RAB7A, RAE1, RAF1, RANBP2, RANBP6, RASA1, RASSF5, RBBP4, RBBP6, RBM14, RBM28, RBM34, RBM39, RBM4B, RBMX, RBMXL2,
RCBTB1, RCC2, RCN2, RDX, RET, RFC1, RFC2, RFC4, RIPK2, RO60, RPL10, RPL10A, RPL10L, RPL11, RPL12, RPL13, RPL13A, RPL14, RPL15, RPL18, RPL19, RPL21, RPL22, RPL23, RPL23A,
RPL24, RPL27, RPL28, RPL3, RPL30, RPL31, RPL34, RPL35A, RPL36, RPL38, RPL4, RPL5, RPL6, RPL7, RPL7A, RPL8, RPLP0, RPLP1, RPLP2, RPN1, RPS10, RPS11, RPS13, RPS14, RPS15A,
RPS16, RPS17, RPS18, RPS19, RPS2, RPS20, RPS23, RPS24, RPS25, RPS3, RPS4X, RPS5, RPS6, RPS6KA1, RPS6KA2, RPS6KA3, RPS7, RPS8, RPS9, RPTN, RRP1, RSL1D1, RTCB, RTRAF, RUVBL2,
S100A11, S100A16, S100A8, S100A9, SACK1A, SAFB, SAFB2, SAMHD1, SDHA, SDHB, SEC16A, SEC23A, SEC23B, SEC24A, SEC24B, SEC24C, SERBP1, SERPINB13, SERPINB2, SERPINB3, SERPINB4, SERPINH1, SF3A3, SF3B3, SF3B4,
SFN, SFPQ, SH2D1A, SHC1, SHMT1, SIK2, SIK3, SLC16A1, SLC25A13, SLC25A3, SLC25A5, SLC25A6, SLK, SMARCA4, SMARCB1, SMARCC1, SMARCC2, SMC1A, SMG6, SNRNP200, SNRNP27, SNRNP70, SNRPA, SNRPB, SNRPC,
SNRPD1, SNRPD2, SNRPD3, SNRPE, SNRPF, SNRPG, SOS1, SPEG, SPTAN1, SPTBN1, SQSTM1, SRC, SRMS, SRP14, SRRM2, SRRT, SRSF1, SRSF10, SRSF11, SRSF2, SRSF3, SRSF4, SRSF5, SRSF7, SSB,
SSBP1, SSR4, STBD1, STIP1, STK16, STK3, STK4, STRAP, STRBP, SUPT16H, SYK, SYNCRIP, TAF15, TAGLN2, TANK, TAOK1, TAOK3, TARDBP, TBC1D2B, TBK1, TBKBP1, TCP1, TEC, TENM3, TESK2,
TEX10, TF, TFG, TGFBR1, TGM1, TGM3, THOC6, TIA1, TIAL1, TIMM50, TMC1, TMED10, TMEM160, TMEM94, TMX1, TNFRSF14, TNIK, TNK1, TNK2, TNRC6B, TOP1, TRA2A, TRAP1, TRIM21, TRIM28,
TRIM45, TSLIG3A, TSR2, TTBK2, TTN, TUBA1B, TUBA1C, TUBA4A, TUBB, TUBB1, TUBB2A, TUBB4B, TUFM, TUT4, TXN, TYK2, U2AF1, U2AF2, U2SURP, UBA5, UBA52, UBC, ULK3, UNC80, VAV1,
VDAC2, VIM, VSIG8, VTN, WBP2, WDR11, WDR45B, WDR48, WDR5, WDR62, WDR77, WEE1, XPNPEP3, XRCC5, XRCC6, XRN2, YAE1, YBX1, YBX3, YES1, YTHDC2, YWHAB, YWHAE, YWHAZ, ZNF207,
ZNF326, ZNF638, ZNRD2

Set: DOK1
docking protein 1, 62kDa (downstream of tyrosine kinase 1). The protein encoded by this gene is part of a signal transduction pathway downstream of receptor tyrosine kinases. The encoded protein is a scaffold protein that helps form a platform for the assembly of multiprotein signaling complexes. Two transcript variants encoding different isoforms have been found for this gene. [provided by RefSeq, Oct 2010] (NCBI Entrez Gene Database, 1796)
Link: http://www.ncbi.nlm.nih.gov/gene/1796
